Set: GOBP_LEUKOCYTE_CELL_CELL_ADHESION
Species: Homo sapiens
Database: MSigDB 2026.2.Hs, GO biological process
Description: leukocyte cell-cell adhesion
Exact source: GO:0007159

Members (402):
ABL1 ABL2 ACTB ACTL6A ACTL6B ADAM8 ADD2 ADTRP AGER AIF1 AKT1 ALOX5 AMBRA1 ANXA1 AP3B1 APOA4 ARG1 ARG2 ARID1A ARID1B ARID2 ASCL2 ASS1 B2M BCL6
BMI1 BMP4 BMP7 BRD2 BRD4 BRD7 BTLA BTN2A2 CALCA CARD11 CAV1 CBFB CBL CBLB CCDC88B CCL19 CCL2 CCL21 CCL25 CCL28 CCL5 CCR2 CCR7 CD160 CD177
CD1D CD209 CD24 CD27 CD274 CD276 CD28 CD300A CD3E CD4 CD40LG CD44 CD46 CD47 CD5 CD55 CD6 CD69 CD70 CD80 CD81 CD86 CDKN2A CEBPB CERCAM
CHST2 CHST4 CLEC4M CLECL1 CR1 CRTAM CSK CTLA4 CTSG CX3CR1 CXCL12 CYRIB DAPL1 DLG5 DOCK8 DPP4 DUSP10 DUSP3 EBI3 EFNB2 ELANE EP300 EPHA4 EPO ETS1
EZR F11R FADD FBXO38 FCHO1 FERMT3 FGL1 FLOT2 FOXJ1 FOXO3 FOXP3 FUT4 FUT7 FUT9 FYN GATA3 GCNT1 GFUS GLI2 GLI3 GLMN GNRH1 GOLPH3 GPNMB GPR35
GPR65 HAS2 HAVCR2 HFE HHLA2 HLA-A HLA-DMA HLA-DMB HLA-DOA HLA-DOB HLA-DPA1 HLA-DPB1 HLA-DQA1 HLA-DQA2 HLA-DQB1 HLA-DQB2 HLA-DRA HLA-DRB1 HLA-DRB3 HLA-DRB4 HLA-DRB5 HLA-E HLA-G HMGB1 HSPD1
HSPH1 ICAM1 ICAM2 ICAM3 ICAM4 ICAM5 ICOS ICOSLG IFNA2 IFNB1 IFNL1 IGF1 IGF2 IGFBP2 IHH IL10 IL12A IL12B IL12RB1 IL12RB2 IL15 IL18 IL1A IL1B IL2
IL21 IL23A IL23R IL2RA IL2RG IL36B IL4 IL4I1 IL6 IL6ST IL7 IL7R ILDR2 IRAK1 IRF1 ITGA4 ITGAL ITGAM ITGAX ITGB1 ITGB2 ITGB7 JAK2 JAK3 JAM2
KAT5 KLF4 KLHL22 KLHL25 KLRC4-KLRK1 KLRK1 LAG3 LAPTM5 LAX1 LCK LEF1 LEP LGALS1 LGALS3 LGALS9 LGALS9B LGALS9C LILRB1 LILRB2 LILRB4 LOXL3 LRG1 LYN MADCAM1 MALT1
MAP3K8 MDK MIA3 MIR125A MIR141 MIR146A MIR181C MIR21 MIR221 MIR222 MIR27A MIR30B MIR31 MIR92A1 MIRLET7E MIRLET7G MSN MTOR NCK1 NCK2 NCKAP1L NFAT5 NFKBID NFKBIZ NKAP
NLRP3 NOD2 NR4A3 NR5A2 NT5E OLR1 OPA1 PAG1 PBRM1 PCK1 PDCD1 PDCD1LG2 PDPK1 PECAM1 PHF10 PIK3CD PIK3R6 PLA2G2A PLA2G2D PLA2G2F PLA2G5 PNP PODXL2 PPARA PPP3CA
PRKAA1 PRKAR1A PRKCQ PRKCZ PRNP PSMA1 PSMA2 PSMA3 PSMA4 PSMA5 PSMA6 PSMA7 PSMB1 PSMB10 PSMB2 PSMB3 PSMB4 PSMB8 PSMB9 PTPN11 PTPN2 PTPN22 PTPN6 PTPRC PYCARD
RAC2 RAG1 RAG2 RARA RASAL3 RASGRP1 RC3H1 RC3H2 RELA RHOA RHOH RIPOR2 ROCK1 RUNX1 RUNX3 S100A8 S100A9 SART1 SCRIB SDC4 SELE SELL SELP SELPLG SEMA4D
SHH SIRPA SIRPB1 SIRPG SKAP1 SLAMF1 SLC39A8 SLC4A2 SLC7A1 SMAD7 SMARCA2 SMARCA4 SMARCB1 SMARCC1 SMARCC2 SMARCD1 SMARCD2 SMARCD3 SMARCE1 SOCS1 SOCS5 SOX12 SOX13 SOX4 SPN
SRC ST3GAL4 STAT5A STK10 SYK TARM1 TBX21 TESPA1 TFRC TGFB1 TGFBR2 THY1 TIGIT TIPE2 TMEM131L TMIGD2 TNF TNFRSF13C TNFRSF14 TNFRSF21 TNFSF11 TNFSF14 TNFSF18 TNFSF4 TNFSF9
TNIP1 TRAF6 TWSG1 TYK2 UFL1 UMOD VAV1 VCAM1 VNN1 VSIG4 VSIR VTCN1 WNK1 XBP1 XCL1 YES1 YWHAG ZAP70 ZBTB1 ZBTB16 ZBTB7B ZC3H12A ZC3H8 ZDHHC21 ZMIZ1
ZP3 ZP4
